# prostate gland epithelium

Organism: Homo sapiens
Source: Harmonizome dataset TISSUES Text-mining Tissue Protein Expression Evidence Scores
Set type: tissue
Association: protein-tissue associations from automated text-mining of biomedical literature
Measurement: association by text-mining

Normal prostatic epithelium is composed of basal and luminal cells. (BRENDA Tissue and Enzyme Source Ontology, BTO_0002397)

Genes (527):
AR KLK3 PTEN FOLH1 WDR77 TMPRSS2 ALOX15B AKT1 PSCA KLK2 ACO2 CORIN TP53 KRT8 CDH1 ACP3 PROM1 PAK6 PMEPA1 WDR19 IGFBP3 SPDEF IGF1 KRT5 AMACR
TGFB1 ID1 CDKN1A NKX3-1 DEFB124 CEACAM20 CCND1 CASP3 DKK3 PRSS8 BAX ZNF433 NCOA4 ESR2 ZNF132 KRT18 TNS1 MSMB IGFBP2 RAD51AP1 UGT2B17 FGF7 TNFAIP8 BIRC5 SPINT1
TGFBR2 TMEM79 TNFSF10 DAB2IP PEBP1 TARP IFI16 SKP2 HOXB13 NGFR GOLM1 FGFR2 IGFBP7 IGFBP5 CDKN2A BCL2L1 KDELR3 COP1 PDZD2 EPB41L4B KRAS FGF10 STAT3 ETV1 EZH2
MAP2K5 ENDOD1 VDR MYL5 CHGA CD44 ESR1 PARP1 DCAF6 MCCC2 HOXC5 SLC45A3 CASP8 AZGP1 MTOR CHD1 FGFR1 EGFR MMP9 MT1E SELENOW FOXA1 CLU MNX1 TERT
PTK6 CPA4 ZMIZ2 JUN FGF1 MT1H SPOP GLIPR2 CCNB1 MET TRPM8 ID4 SELENOI HRAS UGT2B11 AIG1 ZMIZ1 MICAL2 ST14 ID3 MMP2 MT1A PCNA DNAJC12 CDC25B
EPB41L5 PGAM5 SPOCK1 ATM PTGS2 PYHIN1 CDKN1B CXCL12 KLK4 UGT2B10 SLC39A9 WEE1 ZFP42 IGF1R GPD2 CDK2 BCL2 SKA1 SPTSSB HOXC4 NOTCH1 CDH2 RBM3 SFN KRT14
GSTP1 PLET1 PDGFD RNASEL NIPSNAP1 MAP3K13 SENP1 FILIP1L DIABLO HDAC9 PTPRD PTPN12 CILP2 ALDH3A1 STAT5A CDK6 STEAP2 HIF1A ERBB2 ANXA5 ID2 PLK1 PLAU UBE2Q2 AKR1C3
GALNT6 RASSF1 ABLIM1 MT1X SRC MDM2 HPN BMI1 EPHA10 SLC43A1 MMP14 CDC20 TPD52 TPM1 RARS1 FRS2 KPNA2 TSHZ1 IL24 VEGFA DNMT3B TGFBR3 PSAP LOX ARHGEF1
TSHZ3 ALOX12 CASP9 SLFN12 DOHH MYC XIAP MAK COX6C LOC102724852 PPARG ALKBH3 HOXC8 PTPN11 EPB41L3 PSMG3 AREG PRPF8 TLX3 NGF SMAD2 NHP2 HGFAC PPA2 FGF11
PLEKHM3 EHF SOX9 CCDC62 FKBP5 CTRL H3-7 COPE CDK4 NDRG1 H3-3A H3-3B CDH10 MAP3K12 MIR203A SLC30A1 RAB22A NOTCH2NLA PDLIM4 DHX15 NOTCH2 GOT2 EAF2 SUMO1 EVX1
TUSC3 HGF SMAD4 CDC25C IKBKB YY1 IER2 RARRES1 AIM2 DUSP22 CEMIP PLPP1 PDCD6IP FGF2 CACNB2 CDKN2D FN1 RING1 SET LY6E IL6 UGT2B15 NRAS GAS1 RARB
ARSI MME MAPK9 BIRC3 DNMT1 GOT1 MAPK3 HSP90AA1 INSL6 CXCL16 LASP1 TP63 MT1B CA10 IQGAP2 ST6GALNAC2 CBX7 FBLN1 TGFB3 RELA RBBP8 PFKFB4 MIR181C FGF8 HSD17B7
FGFR4 PIK3CB SULT2B1 MYO6 SCUBE1 LIMK1 ANXA1 BTC STEAP4 PEBP4 GPX3 PRKN SELENOS FADD CTNND1 GDF15 SARDH TWIST1 PIN4 SATB1 CDC25A PTPA HSD3B1 IL13RA2 NTF4
H2AX DSG4 CEACAM1 SLC35A2 NLRP10 CDK1 DIAPH2 TGFB2 CXCL6 JAK2 LSM1 DAB2 MAP3K10 CREB3L4 UBE2L3 LPIN2 DUSP10 SERPINA2 CXCL5 IRS1 DNMT3A PKP3 SAT1 PPM1B RAD50
GSTA3 IGF2 CLDN4 NFKBIA GSTA4 GSTA2 NCOA2 FASN ODC1 GSTA1 ABCG2 POFUT1 MT1M ASXL1 TM4SF1 PRL BTRC DMTN INS S100P CD24 PRKCE CRBN QSOX1 FOXM1
CXCL14 IGHA1 MT1F NLK SLC15A3 DNTT TNF ZNF266 MAL2 RREB1 CPA3 STAG2 KLF6 SERPINB1 NQO2 ACSL3 HTRA2 KCNH6 RPSA HBEGF FOXP1 PTHLH SLC39A2 GLCE TAGLN
NEDD4 ANKH KLKB1 EFEMP2 ING4 TTL MUC1 XRCC3 OR51E2 DYNLL1 SLC39A7 CYP27B1 EEF1A2 IFNA13 ASIC1 HS3ST1 NDST2 GPRC6A ECE1 OAZ2 RPL19 ADAM10 SLC39A14 STRA6 SLC25A1
COX8A CDKN2C SULF2 CD164 EEF1A1P6 STEAP1 COPS2 EXT2 MMP11 OAZ1 SULF1 CNBP NDST1 EEF1A1 ADAM15 MMP7 RAD52 MMP10 ASAH1 INPPL1 AGR2 MAVS ITGA1 WFDC2 AQP9
DHH BNIP3 APOD PPIF RBL2 MRE11 CASP6 ACTA2 TOP2B WDR20 EPHB3 ERG MAPKAPK2 EPHA4 CXCR6 FOXL2 EXT1 PRSS3 NCOR1 HDAC6 CCL25 CCNE1 PRDX1 FGF9 VIPR1
PHB1 MMP13 EWSR1 XRCC1 JAG2 GLI2 SCN3A FBL NME1-NME2 MMP3 RIGI NR0B1 PNMA2 AMD1 HSD17B6 CYP1B1 ITGB2 FUS MGP PRDX5 ADAM17 FST CD46 PTH NOTCH3
AHR SEMA3A TRPC6 RAD51 HPSE FBLL1 MMP12 IHH NME2 SCN8A NOTCH4 S100A4 LYVE1 CXCL2 CLDN7 SDC2 JAG1 MMP8 KRT19 GLI1 TIMP1 TNFSF11 RUNX2 GATA4 CXCR4
LCN2 CCL2
